transcription corepressor activity
Candida parapsilosis CDC317, Gene Ontology annotations

A transcription coregulator activity that represses or decreases the transcription of specific gene sets via binding to a DNA-binding transcription factor at a specific genomic locus, either on its own or as part of a complex. Corepressors often act by altering chromatin structure and modifications. For example, one class of transcription corepressors modifies chromatin structure through covalent modification of histones. A second class remodels the conformation of chromatin in an ATP-dependent fashion. A third class modulates interactions of DNA-bound DNA-binding transcription factors with other transcription coregulators.

Identifier: GO:0003714
Synonyms: transcription co-repressor activity
Parent terms: is a transcription coregulator activity
Aspect: molecular function
Evidence codes: IEA electronic annotation

Genes annotated directly (2):
- CPAR2_602780 (uncharacterized protein): enables, IEA
- URE2 (Ure2p): enables, IEA
